Gene set: hsa-miR-548e
Species: Homo sapiens
Database: Harmonizome dataset TargetScan Predicted Nonconserved microRNA Targets
Description: microRNA 548e. microRNAs (miRNAs) are short (20-24 nt) non-coding RNAs that are involved in post-transcriptional regulation of gene expression in multicellular organisms by affecting both the stability and translation of mRNAs. miRNAs are transcribed by RNA polymerase II as part of capped and polyadenylated primary transcripts (pri-miRNAs) that can be either protein-coding or non-coding. The primary transcript is cleaved by the Drosha ribonuclease III enzyme to produce an approximately 70-nt stem-loop precursor miRNA (pre-miRNA), which is further cleaved by the cytoplasmic Dicer ribonuclease to generate the mature miRNA and antisense miRNA star (miRNA*) products. The mature miRNA is incorporated into a RNA-induced silencing complex (RISC), which recognizes target mRNAs through imperfect base pairing with the miRNA and most commonly results in translational inhibition or destabilization of the target mRNA. The RefSeq represents the predicted microRNA stem-loop. [provided by RefSeq, Sep 2009] (NCBI Entrez Gene Database, 100313921)
Link: http://www.targetscan.org/cgi-bin/targetscan/vert_70/targetscan.cgi?mirg=hsa-miR-548e
Set type: microRNA
Association: target gene-microRNA associations predicted using nonconserved miRNA seed sequences
Measurement: association by computational motif search

Genes (890):
ZNF230, RUVBL1, TTC39B, SLC43A2, CAMTA1, FOXJ2, ERMAP, FJX1, PPM1B, NRK, RNF138, ITPR1, SP3, PNPLA4, PALLD, ARSK, CENPH, TSTD2, ZNF229, PIWIL4, NTN4, VSTM4, MAP4, PSIP1, TMEM169,
UNC45B, CHST14, IL17RB, TMEM171, NSA2, DENND1B, TJP2, IL10, SLC28A3, VMA21, HPS3, ZNF492, FNBP4, ZMYND11, NGF, BTF3, PARPBP, BEX2, ATL1, RAB31, SLX4, ZNF91, PAPPA, SLITRK6, PTPN12,
BMP2K, ZC2HC1A, OSM, MMADHC, ZNF407, SETD4, PAIP1, B3GAT1, GUCY1B1, MMP2, GREB1, CDCA7, COG3, ADH5, FAM161A, GABRB1, RELCH, TOMM20, FTHL17, LZTFL1, ANKRD55, ARHGAP28, TXNRD1, TMEM64, SLC38A10,
FAM81A, FSAF1, COL15A1, ZNHIT6, ME2, SPIN3, GALNT9, XRN2, SLC39A12, SFI1, FAN1, COX15, PPP1R12B, DIS3, AARD, DOCK9, CCDC68, ZNF658, OLAH, HAPLN1, DSG2, RADX, PCNA, APLF, ADGRL4,
ASB15, SPOPL, KLF8, ZNF507, RFESD, MPHOSPH9, NFE2L3, IFT81, QKI, PRRC1, TBX22, RALYL, WDR17, RPP30, OSBP, SCML1, CDC42BPB, TMED5, PLGRKT, LARP1B, SPINK7, FARS2, SERBP1, SCML2, POFUT4,
CAMSAP2, N4BP2, SCN9A, RNF2, NLRP3, ARL6IP6, RPIA, ITPRID2, SRSF8, KDM1B, ZFP69, PAQR3, ZDHHC11, ITGA6, AK9, LEKR1, CMTM3, RNF149, SLC6A6, EPB41L5, KIF5C, LRRC49, INTS15, NANP, CDC14A,
SORBS2, ADAM22, WASHC3, GDPD1, RYK, TMEM236, C2CD4B, HERC4, PAGE5, GFI1, CLGN, ARFRP1, SLC20A1, DOCK2, PLLP, TDRD6, CAPRIN1, SUB1, NAA16, CYP1B1, KNTC1, PROSER1, UFL1, STARD3NL, CEPT1,
TRIM52, ZNF347, SRP14, TERT, SCAND3, TXK, BOLL, GPR75, MYOM1, CAPN14, HMGB2, CLEC2B, BRDT, ZCCHC10, DBT, EEPD1, SPRED1, NOL8, RPLP0, RBBP8, CENPC, NNT, EGFLAM, CDCA7L, POLR1F,
UBE2D1, SLC16A7, RNF14, RUNX1T1, PDE1A, LACTB2, KDM4C, DSEL, SMARCB1, LNX1, NOTCH2, LRRC2, RUFY2, ABCA10, PCGF3, ADI1, PTGS2, ZNF750, WDR47, C2CD4A, COG6, KIF2A, TMEM50B, SEC23A, SLC44A5,
ICOS, FTO, FYB1, EGFL8, ZDHHC17, DDX46, ZNF569, SEC61B, BZW1, CYP17A1, CHUK, TIA1, SLC1A3, AQP11, PHTF2, UPF1, TRMT5, SNAI2, LRRTM4, RFK, NAP1L1, ENPP2, XKRY, ZNF184, USP38,
ABCC9, TNFSF10, WASF1, ABCD2, STK17A, RPS16, DGKB, STON1, EXOC1, ERCC6L2, GALR1, TRIM13, DPPA3, KLHL24, THAP5, DACH2, XKRYP7, THUMPD1, COL13A1, RDH16, NSG1, SLC19A3, TAOK3, YWHAE, SLC2A13,
ZNF23, CNTNAP3, SLC25A24, WDR89, RRP15, ADAM9, SMYD2, USP48, MCHR2, EFCAB5, CXCR4, CHSY1, KLHL9, HSPA8, ST6GALNAC3, MRPS7, ZNF529, UGT8, FUBP1, CDH10, TMEM107, CDH17, CLPX, PPT1, PDHX,
CCDC186, CRADD, ZNF333, CDCA4, RAB40B, ACTR10, N4BP2L1, KLHL4, DCPH1, FGFR1OP2, TOPAZ1, ZMYM4, FAM149B1, DNAJC27, HEMGN, LYSMD3, ECT2, GLYATL2, HS3ST3A1, TCHP, METTL21A, PWWP2A, ATPAF1, SLU7, N4BP2L2,
KLHL25, RTN1, CDK5R1, ZFHX3, UTP23, GTF2IRD2, CLASP2, YEATS4, ANKDD1A, PNPLA8, NF1, USP9X, ZNF680, WTAP, ORC2, KRTAP13-2, FCMR, ZNF425, ZNF518A, GTF2IRD2B, PPP4R3A, ARMCX5, BCOR, LY75, SLC28A2,
SRSF11, MSMO1, C1QTNF7, TMEM196, OXR1, MFSD1, WAPL, ADPRS, C3orf70, ZNF304, GJC1, MAP6, MFAP3L, DCTN6, ZNF189, FERMT2, ELAC1, TMEM192, RPGR, MTCH1, ST18, SLC4A5, TTC38, RAB18, TNPO1,
ETV7, CATSPERT, LMBRD2, ZFP1, FTH1, FBXO8, NCK1, IGF2BP3, HTR1F, HEY1, SCD5, UBA5, PABPC5, FAM3C, BMP3, USF3, PLCH1, MRPL20, MLF1, C9orf40, DSC2, TAF9B, PRKCI, FBXW8, BCL11A,
NFATC3, SETD6, ZPLD1, TMEM132B, TMEM87A, MCCC1, CDC7, CD86, NBR1, EVI2B, NUP50, KCNH8, FAM151B, CYCS, MAGEH1, PGM3, ZNF607, SARAF, ZNF19, BTBD1, TMEM260, EDIL3, TSSK1B, TARS1, POLE2,
NECAB1, PARG, TNFSF13B, MAN2A1, ZNF436, OSBPL10, TENT5D, LPAR1, RAD51AP1, ACADL, KIF22, SPHKAP, ABHD17B, SORBS1, PHF14, TNFAIP6, CKS2, ZDBF2, CAV1, LONRF2, HS3ST1, ADAR, FOXJ3, LUM, PHF6,
CELSR1, ENPP3, CEP76, HECTD2, PURG, SCO1, HNRNPH2, TMEM71, GJA1, COX10, TICAM2, TMEM41B, PDK4, PYCR1, C4orf51, SQLE, MCC, CLK4, CHMP4B, ADAMTSL3, BCCIP, ST8SIA4, ZNF260, LOC100507462, FAM76B,
ACACB, ERP44, ARHGAP21, IRF4, MRTFB, HUWE1, LTBP1, GPR85, SLC18B1, SGCZ, EXOC5, COX20, FAT4, NR4A3, TP53INP1, DLL3, GALNT4, FMR1, NUDT12, CNST, ANXA2R, TMED7-TICAM2, WIPF1, HLTF, SEPTIN7,
ARK2N, POC1B-GALNT4, TENT2, SPOCK1, RWDD2B, MLH3, TPBG, CSMD3, CCN2, DYNLT5, THAP9, KCTD10, GFRA1, TFPI2, PRKAR2B, SUPT6H, PHAX, CPPED1, FGD1, TRIM60, ELF2, EZR, DPY19L4, CUL3, PROS1,
MCM9, MAGEB1, RCHY1, ZNF716, CYP2U1, CHORDC1, SLC15A5, BAG4, COL25A1, EIF1AY, ZNF124, SCP2, ADPRH, TNNI1, F5, TRMT10A, MRC1, CHRAC1, PPP6R2, JAML, SSR1, VWA5A, LVRN, MPP7, CREG1,
NUF2, ELL2, ANKRD34B, STAG2, MRS2, ABRAXAS1, SLCO4C1, CMTM6, ERICH5, ZXDA, ARHGEF35, SLC25A21, AP3M2, DIDO1, GAL3ST1, EPAS1, MREG, ANKRD18A, SOS2, IKBIP, INPP5A, ATP5F1A, XTBD1, CEP63, TYW2,
SRGAP2, PTPRG, WDR37, PRMT6, TRAF6, ABCG2, MARK1, NETO1, KCNS2, DSN1, NET1, BRD10, GPBP1, RTP1, MYL1, CLU, PGD, PARP16, CCDC169-SOHLH2, ZNF43, TFRC, KAZN, NUDT4, SOHLH2, LYVE1,
CCSER1, UQCC6, PCDH15, ATP9A, INF2, MKI67, BZW2, IPO7, RAP2A, RB1CC1, PER2, IDS, SDHAF3, SREK1IP1, C5orf24, ATP4B, ZFAND4, DSP, COL4A6, GEMIN2, CREM, SETX, AFG1L, C10orf88, APOF,
GPAM, BOD1L1, CORIN, GUCA1A, ASAP1, ATP6V1G3, OR13A1, HSPA4, IL36RN, XRCC5, GAGE1, FGD5, DCAF17, HNRNPH3, NAV2, NKAIN3, ZC3HAV1L, KRT2, ADAM17, GOLGA4, POLK, FBXO22, LPP, SACM1L, ILDR1,
CLDN12, SGK3, WFDC8, ALS2, DCDC1, NLGN4X, SPIDR, RTL5, SDE2, SCRN3, TMEM33, UBLCP1, TEX15, RRM1, PI4K2B, TMEM70, MACF1, GOLGA6L10, TMEM14EP, MTPAP, CDK1, TMEM254, DPH5, SYNE2, EAF1,
MAT2B, XAGE5, ZNF670, KLHL2, KLHL8, ASB16-AS1, ENTREP3, BCL11B, TNFRSF1A, OR7A5, DNAJB14, PPA2, CHFR, C8orf44-SGK3, ZSWIM6, TRIM2, AHCYL2, PCDH11X, TMEM268, ARID4A, UBE4B, C6orf47, SPATA22, COMMD8, ZNF528,
SOCS4, ARHGAP6, SNIP1, THSD7B, PAK5, SLC4A10, ZNF681, IFIT2, CCDC43, SUSD5, COL21A1, ABCB5, ZC3H12C, SLC30A5, TCTN3, HACE1, ABCF1, GORASP2, SYS1, CYBRD1, ZNF75A, CHD6, ESYT2, ACTBL2, NAA11,
PCGF5, TRIM44, DDX21, ETNK1, CYRIB, MBTPS2, MBTPS1, TLK1, CNTLN, QNG1, HVCN1, TPR, BMERB1, G3BP2, ACKR2, PAAF1, MIR1915HG, DUSP28, BLOC1S4, CLMP, NFAT5, SLC26A4, ATP11C, PPFIA2, CCDC169,
FBXL2, ANGPT1, PIP4K2A, RFPL4B, AGMO, UNC119B, POU5F2, YTHDF2, TXNDC17, CHD9, ZNF674, RASSF8, CDC42SE2, TXLNGY, ZNF561, API5, GALNT1, RPF1, FYCO1, SH3GL2, CHRNA5, SPTSSA, EDA2R, TMEM45B, NUDT16,
PTBP3, ATG4C, ESYT1, PKHD1, RHOU, WNT6, NIBAN1, RAB27A, SH2D1A, RNF168, CABLES2, BLOC1S6, TRABD2A, ZNF516, PEX10, BORCS6, EYS, EFNB3, MPHOSPH8, KCNA3, SKIDA1, OASL, SIK1, KCTD14, ISM1,
LYST, KCNJ6, SIKE1, ANKRD12, CFLAR, STK26, GLRA3, ARRDC4, TMSB4Y, EIF4G2, UBE2A, UBE2W, TBC1D12, NDUFC2-KCTD14, FAM91A1, AMDHD1, MTUS2, MTF2, SUDS3, TSPAN33, UTP14A, CDH12, MPZL2, SMIM12, GDI2,
LAGE3, CAPZA1, ZNF138, UBE2G2, SEC61A1, LRRC40, FKBP7, JADE3, PELI2, UBE2Q2, SFRP4, PSAP, VPS41, ARHGAP5, CPT1A, TARS3, THRAP3, HIF1A, TBL1XR1, FABP7, SNX3, TFB1M, TLR4, MYH10, PTGR3,
ZBTB42, PLPPR4, PIGK, MYT1L, ZNF18, DEPDC1B, USP24, IFIT3, NANOS2, RUNDC3B, CCNB1, P4HA1, SEPSECS, B3GALT1, G2E3, NMUR1, STRN, MMRN1, ARL8B, DPH6, PDE10A, RETREG1, PRPF38A, REEP3, TFDP3,
CSF3R, ETV3, CACYBP, ATP2B3, HIPK1, PRPF40A, TMCO5A, PPM1K, NEMF, CREBRF, GPT2, PCDH11Y, ZC3H15, PDLIM5, CANX
